Structure: pm5
Species: Caenorhabditis elegans
Database: Alliance of Genome Resources curated wild-type expression
Description: fifth pharyngeal muscle cell layer
Identifier: WBbt:0003737
Parent terms: is a pharyngeal muscle cell; is a syncytium; part of terminal bulb

Genes expressed here (42):
- ace-1 (Acetylcholinesterase 1): (Nematoda Life Stage, in situ reporter) PMID:10438595
- ace-2 (Carboxylic ester hydrolase): (Nematoda Life Stage, in situ reporter) PMID:12911746
- ace-3 (Carboxylic ester hydrolase): (Nematoda Life Stage, in situ reporter) PMID:12911746; (Nematoda Life Stage, in situ reporter) PMID:16806153
- ace-4 (Carboxylic ester hydrolase): (Nematoda Life Stage, in situ reporter) PMID:16806153
- aff-1 (Cell fusion protein aff-1): (Nematoda Life Stage, in situ reporter) PMID:17488621
- anmt-2 (Nicotinamide N-methyltransferase): (Nematoda Life Stage, in situ reporter) PMID:11997343
- avr-15 (Ig-like domain-containing protein;Neurotransmitter-gated ion-channel transmembrane domain-containing protein): (Nematoda Life Stage, in situ reporter) PMID:9312045
- cbs-1 (Cystathionine beta-synthase cbs-1): (Nematoda Life Stage, in situ reporter) PMID:22240119
- cdr-4 (CaDmium Responsive): (Nematoda Life Stage, in situ reporter) PMID:18177893
- ceh-22 (Homeobox domain-containing protein;Homeobox protein ceh-22): (Nematoda Life Stage, in situ reporter) PMID:14738885; (Nematoda Life Stage, in situ reporter) PMID:11783006; 1 more
- daf-12 (Nuclear hormone receptor HR3;Nuclear hormone receptor family member daf-12): (Nematoda Life Stage, in situ reporter) PMID:11072073
- eat-2 (Neuronal acetylcholine receptor subunit eat-2): (Nematoda Life Stage, in situ reporter) PMID:15020415
- eat-5 (Innexin eat-5): (Nematoda Life Stage, in situ reporter) PMID:19621339
- egl-19 (Voltage-dependent L-type calcium channel subunit alpha): (Nematoda Life Stage, in situ reporter) PMID:9321386
- F01F1.2 (COX assembly mitochondrial protein): (Nematoda Life Stage, in situ reporter) PMID:11997343
- F54C9.7 (uncharacterized protein): (Nematoda Life Stage, in situ reporter) PMID:11997343
- hlh-2 (Helix-loop-helix protein hlh-2): (Nematoda Life Stage, immunohistochemistry) PMID:9187144
- ilys-3 (Invertebrate-type lysozyme 3): (Nematoda Life Stage, in situ reporter) PMID:27525822
- inx-10 (Innexin;Innexin-10): (Nematoda Life Stage, in situ reporter) PMID:19621339
- inx-11 (Innexin;Innexin-11): (Nematoda Life Stage, in situ reporter) PMID:19621339
- inx-14 (Innexin-14): (Nematoda Life Stage, in situ reporter) PMID:19621339
- inx-3 (Innexin-3): (Nematoda Life Stage, in situ reporter) PMID:19621339
- inx-7 (Innexin;Innexin-7): (Nematoda Life Stage, in situ reporter) PMID:19621339
- inx-8 (Innexin-8): (Nematoda Life Stage, in situ reporter) PMID:19621339
- inx-9 (Innexin): (Nematoda Life Stage, in situ reporter) PMID:19621339
- itr-1 (Inositol 1,4,5-trisphosphate receptor itr-1): (Nematoda Life Stage, in situ reporter) PMID:10499793
- lam-3 (Laminin subunit alpha lam-3): (Nematoda Life Stage, in situ reporter) PMID:12783803
- let-60 (Ras protein let-60): (Nematoda Life Stage, in situ reporter) PMID:9533963
- lev-11 (Levamisole resistant protein 11;Tropomyosin;Tropomyosin isoforms a/b/d/f;Tropomyosin isoforms c/e): (Nematoda Life Stage, in situ reporter) PMID:11676537
- myo-2 (Myosin-2): (Nematoda Life Stage, in situ reporter) PMID:7925019
- myrf-1 (Myelin regulatory factor homolog 1, N-terminal): (Nematoda Life Stage, in situ reporter) PMID:21989027
- nas-15 (Zinc metalloproteinase nas-15): (Nematoda Life Stage, in situ reporter) PMID:20109220
- nas-3 (Zinc metalloproteinase nas-3): (Nematoda Life Stage, in situ reporter) PMID:20109220
- nhr-1 (Nuclear hormone receptor family member nhr-1;Nuclear receptor domain-containing protein): (Nematoda Life Stage, in situ reporter) PMID:38356318
- pezo-1 (Piezo-type mechanosensitive ion channel component 1): (Nematoda Life Stage, in situ reporter) PMID:35100363
- pha-2 (Homeobox protein HEX homolog pha-2): (Nematoda Life Stage, in situ reporter) PMID:15282157
- pudl-2 (Up-regulated in Daf-2 domain-containing protein): (Nematoda Life Stage, in situ reporter) PMID:23799143
- rga-3 (Rho-GAP domain-containing protein): (Nematoda Life Stage, in situ reporter) PMID:11997343
- sap-49 (Splicing factor 3B subunit 4): (Nematoda Life Stage, in situ reporter) PMID:9875223
- sulp-3 (Sulfate permease family protein 3): (Nematoda Life Stage, in situ reporter) PMID:15814591
- tbx-2 (T-box protein 2): (Nematoda Life Stage, in situ reporter) PMID:16701625; (Nematoda Life Stage, in situ reporter) PMID:17005176
- trhr-1 (Thyrotropin-releasing hormone receptor): (Nematoda Life Stage, in situ reporter) PMID:28461507
